Set: multi-organism behavior
Species: Homo sapiens
Database: Harmonizome dataset GO Biological Process Annotations 2015
Description: Any process in which an organism has a behavioral effect on another organism of the same or different species. (Gene Ontology, GO_0051705)
Link: http://amigo.geneontology.org/amigo/term/GO:0051705
Set type: biological process

Genes (81):
ANXA7, APLP2, APP, AVP, AVPR1A, CHRNB2, CLN8, CNTFR, CNTNAP2, CREBRF, CRHBP, CYP11A1, DACH1, DBH, DERL2, DLG4, DMRTA1, DNAJC9, DRD1, DRD3, DRD4, DRD5, DVL1, EIF4EBP2, FUOM,
GCNT4, GLS, GNAQ, GNB1L, GRID1, GRIN1, GRIN2B, HAND2, HELT, HEXB, HRAS, HTT, KIRREL3, KRAS, MAPK8IP2, MBD2, MECP2, MKKS, MSS51, MTNR1A, NCOA1, NHLH2, NLGN3, NLGN4X, NLGN4Y,
NPAS1, NPAS3, NR2E1, NR3C1, NRXN1, NRXN2, NRXN3, OXT, OXTR, PENK, PEX13, PHF21A, POU4F1, PPP1R1B, PPP3CB, PTEN, SHANK1, SHANK2, SHANK3, SLC6A4, SNCG, TAAR5, TACR1, TBX1, TH,
THRA, THRB, UBE2Q1, UBR3, UCN, VPS13A
